Organism: Homo sapiens
Source: Enrichr library Azimuth 2023
Set type: marker genes of a cell type
Resource: https://azimuth.hubmapconsortium.org/

Genes (9):
DCN, CFD, LINC02511, NEGR1, KAZN, APOD, KCND2, NOVA1, DCLK1

Gene set: Adipose-L2-hASPC1
